Set: NCI-H1048
Species: Homo sapiens
Database: Enrichr library DepMap WG CRISPR Screens Broad CellLines 2019
Set type: genes whose CRISPR knockout reduces the fitness of a cancer cell line
Resource: https://depmap.org/

Genes (287):
WBP4, BET1, KMT2A, OR1E2, ST20, SCO1, H2BC3, MEMO1, NUFIP1, SMARCA5, POU2AF3, TMEM97, OR10C1, TRIM49C, UXS1, SSB, FZR1, FGFR2, C17orf58, NDUFB5, TRMU, TLK2, SLC3A2, NFATC2IP, DROSHA,
SSH2, H2BC10, CTU1, VPS72, NDUFS3, XPOT, TTC14, BRPF1, ATP5MG, CKS1B, FLII, SMUG1, NSUN4, DDX28, SAP130, COG6, DMKN, MAEA, TYMS, RAD1, AHCYL1, MT2A, PDE12, CSNK2A1, BRD8,
COX19, ATP5PF, MRPS2, PGPEP1, OGDH, ACLY, RBM27, DNAAF5, IPPK, INO80B, PRODH, NSMCE4A, NDUFA10, DNAJA1, EXOC2, ASH2L, POLG, NDUFV2, NAGLU, CCP110, MRPL22, COX6B1, DPY30, PAICS, CHCHD3,
EP300, GCSH, GIGYF2, E2F3, BLOC1S3, UBIAD1, LIN52, UTP6, SLC7A1, MOK, ABT1, NDUFC2, ASF1B, SPDYE1, DDX39B, COIL, INTS12, CENPO, APC, KGD4, UPF3A, API5, DYRK1A, SCAF4, NIPBL,
CBLN1, SMARCA4, POU2F1, ZC3H13, CDRT15P3, RAC3, PDCD6IP, NXT1, TAF1A, SLC39A6, TAF13, EEF1E1, OSBP, GART, ABCG1, SOX9, DLST, WDR59, MRPS28, KAT7, ADAT3, MARCHF5, KNTC1, ATP5F1A, COG7,
ZMIZ1, SGPP1, NDUFB7, GLRX3, SPRING1, TRIT1, GOLGA8R, MRPL23, SRD5A3, XRCC1, GTPBP10, NARS2, DHFR2, MRPL37, DHX29, RNASEH2B, LGALS9B, RNASEH2A, CBFB, DDX19B, STT3B, DNMT1, NDUFB2, ACTG1, MRPL51,
MED23, KRTAP5-9, ADNP, RPIA, TBP, NDUFB9, COX4I1, CAPN9, COA5, NGDN, EED, PRPF39, H2BC15, GTF2I, CEP152, NFIB, GTF2H2, RBM4, UMPS, UQCR10, TUBD1, NDUFAF5, COA6, RANBP1, MRM2,
NOA1, OR2A1, TIPRL, OAT, PFAS, NDUFB3, COX11, MIMS1, GOLGA6L6, BTAF1, ZNHIT1, EIF4E2, MTRNR2L1, NPIPB6, CAB39, COX10, ATIC, LINC02875, KIAA1143, MTHFD1, BOLA2, CIT, SOX4, ZNF133, ANKRD11,
MED31, PIGH, CCNC, TRMT1, PTDSS1, IBA57, TFAP2B, NF2, WARS2, MICOS13, UCN, NRDC, CHLSN, ACAD9, EXT1, LIG1, SLC16A5, BIRC2, PNISR, TP73, TRIP6, CENPP, EXT2, CRAMP1, ACD,
RBM33, PIK3CA, DLD, MTG1, TOMM70, ITGAV, ATP5PB, MED27, ELP4, NDUFS1, H2AC14, CEP55, NKX2-5, TRNAU1AP, ATP6V0D1, SLC2A1, NUP42, CLK2, H1-4, DHX38, HSP90AB1, SIVA1, MRPL46, MCRS1, DPF2,
TNRC18, MAPKAP1, ANKRD52, NDUFAF7, TSLIG1, POU2F3, MRPL44, TDP2, FPGS, COX16, RBX1, MRPS30, SLC35B2, WHAMM, KRT17, MPHOSPH6, TWF1, XYLT2, NDUFAF1, TYW1B, ATPAF2, DNAJB6, MED24, LIG3, SLC39A10,
OST4, PTCD1, FOXRED1, CAMLG, MINDY1, SAMD4B, GPR61, COX18, BPTF, RPL26L1, RPUSD4, NDUFS8
